Organism: Danio rerio
Source: Alliance of Genome Resources disease annotations
Evidence codes: IEA electronic annotation

Associated genes (1):
- tp63 (tumor protein p63): implicated via orthology, IEA based on TP63 (Hsa), Trp63 (Mmu)

Disease: ectrodactyly, ectodermal dysplasia, and cleft lip-palate syndrome 3
An EEC syndrome characterized by autosomal dominant inheritance of absence of the central parts of the hands and feet, resulting in split-hand/foot malformation, ectodermal dysplasia, and cleft lip with or without cleft palate that has material basis in heterozygous mutation in the TP63 gene on chromosome 3q28.
Identifier: DOID:0060783
Synonyms: EEC3; EEC Syndrome 3
Parent terms: is a EEC syndrome; is a Congenital Foot Deformities; is a Congenital Hand Deformities
